resistance to chemicals: increased (cyclosporin A | tacrolimus)
Saccharomyces cerevisiae S288C, Saccharomyces Genome Database phenotype annotations

Parent terms: is a resistance to chemicals: increased

Genes whose perturbation gives this phenotype (1):
- CNA1 (calcineurin catalytic subunit A): unspecified, classical genetics, identified in a CsA-FK506-sensitive strain PMID:7540976
